Factor: TAF7 (TATA-box binding protein associated factor 7)
Organism: Homo sapiens
Source: ChIP-Atlas target genes
Method: ChIP-seq peaks within 1 kb of the transcription start site, averaged over public experiments; at most 1,000 genes are listed

Genes ranked by mean peak score (1000):
ANP32E, PBLD, HNRNPH3, RPL11, RPL31, RPS6, AGPAT4, TANK, DDX39B, RPL15, NKIRAS1, RPS7, RPS10-NUDT3, RPS10, SF3B3, COG4, RPS3A, TAF5, CHEK1, RPL6, RPL7A, MED22, RPL5, MRPL39, TAF6,
CNPY4, RPS3, PTMA, TSC1, GFI1B, RPS4X, EEF1G, FUS, RPS24, RPL38, RPL37A, NET1, RPL10A, HSP90AB1, MOCS3, DPM1, RPL7, RDH10, EEF2, OGA, SLC3A2, RACK1, ZBTB37, DDX6, GTF3C5,
RPL37, LRP6, BEX4, TAF7, RPS15A, RPL12, LRSAM1, PCIF1, RPS15, PPP1R8, H4C11, RPL36, RPL17-C18orf32, RPL17, NELFA, RPL29, RPLP1, UBE3B, TMBIM6, RPS2, TMEM242, NSRP1, NMT1, DCAKD, DNAJB4,
RPL32, RPL41, SRSF7, ZBTB4, POLR2A, RPL24, RPL34, RPS8, H4C12, TTI2, POLDIP3, HEXIM1, VPS52, RPS18, RPL36A-HNRNPH2, RPL36A, BTK, CTNNB1, UNK, MNAT1, THAP9, SEC31A, AZIN1, ATP5MF-PTCD1, ATP5MF,
MTF2, ITPR1, C12orf57, RPL13, POLR2J3, NDUFAF1, ATXN7L2, POU2F3, RPL23, NDUFS4, WDR74, RPL28, MCU, KRR1, NACA, RPL8, CCDC80, RPS27, PRRC2A, MYO9B, HAUS8, PARP2, HNRNPA1, CBX5, RPL3,
BMS1, NPAS4, RPS14, RPRD2, CALM2, PHRF1, MRPL1, ZNFX1, PRDX1, RPL10, CCDC59, ADARB1, KIF27, RPL26, PSMD8, MRPS18B, SNRPB, SIRT4, NDUFB1, CPSF2, ZWILCH, RPL4, YWHAE, NUFIP2, FAM53C,
CDC25C, MYLIP, ETAA1, TRA2B, MBTPS2, KDM5C, RPL13A, RPLP0, COPS4, EIF4A2, DCAF8, PUM1, UQCC2, PSMD5, COMMD1, CCT4, TOR1AIP1, SPHK2, RPL18, UBE2L3, CCT7, E2F3, CSDE1, EIF2D, H2AZ1,
KNTC1, ARL4A, RPL35, NR1H3, ARPC5L, ACP2, ARHGAP4, SLC1A5, GPKOW, AMD1, H4C15, H4C14, TNPO3, RPS26, ST7L, CAPZA1, WARS2, MMADHC, SRSF3, OAZ1, RPL9, LIAS, AKIRIN2, UBIAD1, DDX5,
ZC3HC1, PSMC3, EMSY, USE1, ID2, NPM1, DBT, BZW2, ANKMY2, TATDN3, PRADC1, NSL1, RRP15, EIF4B, RPS11, CCNL1, BRD2, RPSA, SAR1B, GOSR1, NXF1, COQ5, ATP5MC2, HNRNPA0, RBM15,
MRPS10, BTG1, PEX3, ADAT2, THAP7, LUC7L2, MRPL48, CCDC88A, H4C3, NRDC, RPS16, NKIRAS2, DNAJC7, PPP4R3A, HNRNPC, TUBB4B, GTF3C6, TOPORS, TZMP1, RPL27, MACO1, MPDU1, LOC100996842, RPL35A, DRC9,
ATP5F1B, EIF3D, ASH1L, CCNC, COQ9, CIAPIN1, HBS1L, AFF1, TOP3B, NUP214, RBM14-RBM4, RBM14, SLC71A1, PNRC2, NUP155, H2BC12, H2AC12, ACTR8, FOXJ3, TAF15, RPL39, SEPTIN7, AP3S1, IER5, CCNI,
APLP2, SERBP1, SEC62, EIF3E, EEF1A1, MATR3, SLTM, INTS6, RPS12, RCC1, KANSL2, TRAF7, RPS19, SSBP1, ZNF2, BCL2L13, MITD1, C19orf48P, H3-3B, ZSWIM6, HNRNPA2B1, CBX3, BRIX1, HMGB2, RBM34,
PLEKHM3, LSM8, SRSF2, MFSD11, TM2D1, NUP205, MKLN1, STXBP3, FXR1, EEF1AKMT4-ECE2, EEF1AKMT4, ALG3, EIF1, ZMAT2, RPL18A, CDC6, UTP11, CYCS, GTF3C3, GPN1, CCDC121, MAPK6, TRDMT1, ATF4, KAT6A,
SRSF6, ERCC6L2, RNPS1, RPS5, RPS28, NDUFA7, COPZ1, BCLAF1, KRABD5, VPS25, UBC, TSNAXIP1, RANBP10, TAF8, MRPL27, EME1, TRUB1, NME1-NME2, NME1, SELENOF, HS2ST1, INTS5, CITED2, H2BC17, H2AC17,
DOHH, HNRNPM, CALM1, XKR7, TMEM87A, GANC, ATAD2, SUPT7L, SLC4A1AP, MIA3, TAF1D, BKGD, PPP2R1A, UBB, TRA2A, SCFD1, MRFAP1, MYL6, MTRNR2L2, MTREX, MRPS7, GGA3, DHX29, UFC1, RPL23A,
H2AX, NOP16, HIGD2A, HPCA, SF3B5, CSNK1G3, PSMA2, PLAG1, MRPL32, CHCHD7, TRIP4, AP1G1, NSUN4, SLC35A3, TTC17, SAV1, AP3S2, OXA1L, CDK13, GPATCH3, TSLIG3B, TUBA1C, SETD5, OCIAD1, TBCC,
MCL1, HTR5A, BICRAL, TOB1, SDCBP, MED4, PCF11, ARRDC3, NABP1, NDUFS2, WDR4, ODC1, MED1, MTRFR, LIN9, NDUFS3, KBTBD4, NUP54, PCNT, C21orf58, GADD45B, DDIT3, TOMM6, H2BC8, H2BC11,
H2AC8, H2AC11, TIMM22, ZNF621, DCP1A, LRCH3, H1-2, KDM2A, GTF2B, UQCC6, RPTOR, TMA16, RBM28, HAPSTR1, SUGCT, MPLKIP, LRIF1, NUCLEOLIN, ALKBH2, SMDT1, DCTN4, PCNA, COPS5, TM9SF4, SEC24C,
ZC3H6, SLC39A7, RXRB, RPL22L1, UBAP2, MRPL58, GADD45A, UBN2, EED, CEP20, SART3, MRPL42, ISCU, SNRPE, C8orf33, DNTTIP2, ZNF830, CCT6B, SNRNP70, SLIRP, ALKBH1, STMP1, POLR2C, SS18, C9orf85,
ABHD17B, ZNF425, ZNF398, DDX1, SAP18, MTHFD2, HEXIM2, BPHL, ZKSCAN1, ACIN1, EPC1, TXNDC15, C14orf119, PTCD2, MRPS27, GTF2H2, PTCD3, POLR1A, COQ3, MRPL40, HIRA, ACSL3, NFYC, CCDC90B, RSBN1L,
GRIPAP1, ATF3, EIF4G2, YAE1, IQSEC3, TMEM69, MRPL45, MED21, TAF3, LRRC37A3, USP42, RPL19, CADM1, LRPAP1, PODNL1, DCAF15, SFPQ, NMNAT1, LZIC, ARL5A, TNRC6B, ZNF92, TAF12, PPWD1, CENPK,
TOMM7, RSL1D1, RAD54L2, DPY19L4, MTRNR2L8, MRPS28, INTS7, DTL, CWF19L2, ARMC5, SUMF1, SFSWAP, SNAI1, IPO9, GPCPD1, NFU1, XPO1, CWC22, PABPC1, ZNF253, NOCT, CARD8, JMJD1C, REXO1, TCP1,
MRPL18, DDX50, H2BC15, H2AC15, CCT2, SLC7A11, HNRNPH1, RSRP1, ZNF770, CHCHD5, TRMT11, WDR75, AARS2, TNPO1, WDR1, TJAP1, MAF1, LEMD3, INTS12, GSTCD, DPY30, KIF20A, FAM133B, BRD8, SFT2D2,
NDUFA12, FOXP1, ZNF124, SLC30A6, H4C5, CSTF3, TRIM39-RPP21, SPRTN, RPS27L, EXOC8, USP21, ANKRD13C, GTF2H2C_2, WSB1, ACYP2, DHRS13, RBMX, TMEM259, SARAF, COXFA4, NASP, SMIM30, POR, H2AC21, PRAME,
GABPB1, PRMT5, KLHL20, PRKAA1, TIMM17A, HSPA9, HIF1A, RRP1, CETN3, TMEM209, OTUB1, POLR3D, GTF2H2C, HMGCL, RNF121, LOC100133315, ACTR3, S100A13, MED28, NIP7, COG8, TMEM168, H3C2, MYSM1, SPC24,
RPLP2, KHDC4, RBM25, GLO1, RPL14, IST1, DYNC2I2, CASC3, CDKAL1, FTL, CYB5R4, ERCC6L, ZNF675, ZNF391, SOD2, NSFL1C, TPGS1, SLC38A2, USF1, SUB1, SNRPD1, SARS2, MRPS12, MAN2C1, H2BC21,
H2AC20, TXN, RPS20, NOL8, CENPP, ZC3H15, THAP6, MRPL21, IGHMBP2, ZFAND5, ZNF189, POLR2J, MRPL50, TFRC, MYH7B, GSS, RITA1, DDX54, PIK3R3, CPLX2, TBL3, TMEM74, KMT2E, GPANK1, CSNK2B,
SINHCAF, ENO1, CCDC12, ELAPOR2, TMEM41A, AMOTL2, NOC4L, DDX51, PSMB7, MRPS18C, HELQ, SESN2, ZSCAN25, HTRA2, ZCCHC10, NOP53, MRPL44, STAG2, RBX1, WTAP, METTL1, EEF1AKMT3, MRPS11, MRPL46, CDK12,
POLR2J2, GLUL, MRPS14, EIF1AD, BANF1, RINT1, LSR, CEP350, ATRX, XRRA1, SPCS2, MAST4, TAF4, SRSF5, RAD23A, MRPL20, FAM117A, ZNF878, NUP62, IL4I1, ATF5, NUS1, CCDC144A, RPL26L1, NOM1,
SRSF1, RPS13, USP54, AQR, RIMOC1, GTF2H3, EIF2B1, TUBB, SLC25A3, SNRNP35, CHTOP, PIGL, GMNN, SEC13, WRAP53, H1-3, ACBD6, RSF1, AAMDC, RNF6, ARL15, PPP1CC, GOT1, ISCA1, SMG5,
YARS2, USP1, SF3B1, ZNF207, ABCD4, DDX3X, RFWD3, C18orf21, ING3, H2AC19, H2AC18, ZCCHC4, MORC3, HNRNPAB, FMC1-LUC7L2, FMC1, SDHD, RGPD2, RGPD1, ART5, UQCRH, STX18, LRRC41, IQCH, AAGAB,
TPRN, RABL3, PPM1G, GTF2E1, INTS15, ZSCAN30, ZNF518A, AIP, TMEM18, PHGDH, ASH2L, NOL7, MTERF1, FASTKD4, RGS2, ZSWIM1, TUBA1B, JUN, AP5B1, SLC24A1, NADK2, INTS14, HDAC4, TAX1BP3, RPS29,
REXO5, ERI2, EMC6, DDX19B, AARS1, TRIP11, XKR9, TEFM, LACTB2, SARNP, ORMDL2, NGLY1, MARCHF7, EXOSC2, CAPZA2, WAC, PAXBP1, UBE2D3, DRC8, ZNF273, CACYBP, SEPTIN2, PRPF38A, PCBP1, ORC1,
HDLBP, ZNF106, UBE2A, TCERG1, CHD2, ZCWPW1, MEPCE, CLNS1A, ZSCAN26, ZNF784, UBAP1, TMEM94, KDM3B, WDR33, PMF1-BGLAP, PMF1, H4C2, PTGES3, NDUFB5, MRPL47, CORO1C, NCAPH2, LMF2, BPGM, JUNB,
PPP6R1, UQCRB, CYTH2, UBE2S, CPPED1, DNAJB12, TARDBP, G6PC3, H2BC5, H1-4, CFDP1, PTPA, EIF4E, CRAT, ZSCAN12, ZNF335, MFN2, NOB1, UFL1, PHIP, RPS23, DHX36, ATP6AP1L, SPTLC1, ZNF595,
BFAR, WDR48, SCN11A, KDM1A, PPDPF, MED15, POLR1H, ELOB, RNF34, BORCS7, FAF2, UBA3, MTBP, MRPL13, BBS1, ZNF143, CCT5, ATPSCKMT, SKI, DHX8, MRPS9, RTL10, GNB1L, SMN2, SMN1,
GTPBP8, DNAJC30, BUD23, YIPF6, RPL27A, NCSTN, ERV3-1-ZNF117, ERV3-1, COPA, CLPX, C17orf75, ZNF79, STIP1, CCDC43, ZNF397, ALG1, EIF3A, ATP6V1B2, ZNF627, TRUB2, TOE1, MUTYH, COQ4, GART, OGT,
ZNF574, XTBD1, TRIM28, PIM2, CKS2, TENT5C, MAK16, ZNF317, SLC25A16, PMAIP1, TIMM44, PUF60, PCCB, GORAB, DYNLL1, NHSL1, ILF2, PHKG2, HSPA4, GINS4, AASDH, IPO11, ZZZ3, ZNF791, ZNF490,
H2BC4, H2AC6, NOL11, MTR, DNAJA3, HNRNPU, GID8, DIDO1, SET, RAVER1, WASHC2C, PDLIM5, HEATR5A, TLE3, CNOT4, THRB, TTC4, ZNF260, ARL6IP1, ARID1A, ZBTB45, INKA2, DDX20, ZSCAN31, H4C8,
EIF4A1, UPRT, TOMM22, KAT5, IBA57, ABCB7, MRPS33, KMT2D, OSBPL3, ELAC1, SAFB2, SAFB, MYL12A, EIF2S3, STX16, RABGGTB, DDX46, ARL6IP6, PTDSS1, MTERF3, DLAT, CLTC, NUP133, LRCH4, FBXO24
